Transcription factor: TCF7L2 (transcription factor 7 like 2) (part 5 of 6)
Species: Homo sapiens
Database: UniBind robust binding sites
Method: ChIP-seq peaks with a well-placed motif match, within 1000 bases of a transcription start site; from most of the collection's experiments

Genes with a site, most supported first, continued:
PCSK6, PCSK6-AS1, TM2D3, ENSG00000289028, TARS3, POLR3K, SNRNP25, MRPL28, NME4, RAB11FIP3, CAPN15, ENSG00000277142, METTL26, MCRIP2, WDR90, ENSG00000228201, STUB1, STUB1-DT, FBXL16, Z97653.1, CIAO3, MSLN, SSTR5, CACNA1H, TPSG1,
BAIAP3, UNKL-AS1, UNKL, UQCC4, AL031600.2, CRAMP1, IFT140, LINC00254, ENSG00000289722, RPS2, ENSG00000255198, ENSG00000255513, SNORA78, SYNGR3, PKD1-AS1, RAB26, CASKIN1, MLST8, RNPS1, ENSG00000260778, TEDC2-AS1, KCTD5, ENSG00000279901, PRSS27, ELOB,
AC092117.1, LOC101929566, FLYWCH2, PAQR4, CLDN9, TNFRSF12A, CLDN6, LOC124900372, AC108134.3, LOC124903629, AC108134.2, ZNF263, TIGD7, ZNF75A, DNASE1, ADCY9, HMOX2, NMRAL1, UBALD1, NUDT16L1, DNAAF8, ANKS3, SEC14L5, AC018767.1, CARHSP1,
CARHSP1-DT, ENSG00000285543, MTCO3P24, MTND4LP24, ENSG00000262322, MTND3P13, NUBP1, ENSG00000289073, RMI2, SOCS1, PRM3, LOC124900380, LITAF, TXNDC11, ENSG00000262420, ZC3H7A, SNX29, NPIPB2, AC003009.1, ENSG00000262097, MIR365A, NTAN1, NDE1, MARF1, MIR484,
CEP20, RPL15P20, SMG1, ENSG00000260352, TMC7, CLEC19A, TMC5, KNOP1, IQCK, GPRC5B, GPR139, DCUN1D3, LDAF1, DNAH3, ABCA15P, ENSG00000283421, SMG1P3, ENSG00000291073, UQCRC2, AC092119.2, MOSMO, EEF2K, CDR2-DT, SMG1P1, RRN3P3,
ENSG00000291060, SCNN1G, AC099482.2, NDUFAB1, PALB2, DCTN5, ARHGAP17, AC133552.5, KDM8, IL4R, AC106739.1, GSG1L, SBK1, LOC124903670, CLN3, ENSG00000261832, NFATC2IP, SPNS1, ENSG00000261067, AC009093.4, ENSG00000288632, KIF22, MAZ, AC009133.2, PAGR1,
ENSG00000281348, SEZ6L2, ASPHD1, KCTD13, ENSG00000247735, HIRIP3, INO80E, PPP4C, ZNF48, DCTPP1, ZNF785, AC093249.2, PHKG2, FBXL19, FBXL19-AS1, ORAI3, ENSG00000261487, KAT8, AC135050.5, PRSS8, ITGAX, ARMC5, AC026471.1, ENSG00000259950, DNAJA2-DT,
NETO2, ENSG00000260281, PHKB, ITFG1, LINC02192, ABCC11, LOC105371240, CNEP1R1, HEATR3, ENSG00000259843, TENT4B, ENSG00000261047, AC026462.4, CHD9NB, AKTIP, ENSG00000288801, ENSG00000287909, FTO, IRX3, AC018553.2, ENSG00000245694, ENSG00000259725, GNAO1, MIR3935, MT2A,
MT1A, RSPRY1, ARL2BP, PLLP, CCL22, POLR2C, CCDC102A, ADGRG1, ENSG00000288753, LOC388282, USB1, ZNF319, SETD6, ENSG00000289004, AC009055.2, CDH5, BEAN1-AS1, CMTM3, CIAO2B, CES2, CES3, HSF4, E2F4, SLC9A5, RNU1-123P,
ZDHHC1, ENKD1, C16orf86, GFOD2, THAP11, EDC4, PSKH1, PSMB10, ENSG00000261884, DUS2, DDX28, ESRP2, SLC7A6OS, PRMT7, ENSG00000279693, SMPD3, AC099521.3, CDH1, RNA5SP429, TANGO6, LOC100420066, WWP2, ST3GAL2, FCSK, IL34,
ENSG00000260156, VAC14, ZNF19, AC009097.4, AP1G1, ENSG00000262140, AC009127.1, ZNF821, DHODH, PMFBP1, LINC01572, ENSG00000261227, RNU6-237P, ENSG00000261458, LDHD, BCAR1, TMEM231, AC025287.2, GABARAPL2, RNA5SP430, ADAMTS18, AC025284.1, NUDT7, AC027279.2, MAF,
LOC101928230, ENSG00000279378, GCSH, ENSG00000260643, ENSG00000284512, PKD1L2, AC092142.2, HSBP1, CDH13-AS2, ENSG00000288849, ENSG00000260410, ATP2C2, COTL1, KLHL36, LINC02139, MIR5093, FOXF1, AC009154.2, AC093519.2, C16orf95, C16orf95-DT, MIR6775, ENSG00000260443, ZFPM1, PIEZO1,
APRT, GALNS, TRAPPC2L, ENSG00000261226, ENSG00000256982, SLC22A31, ZNF778, ZNF778-DT, RPL13, ENSG00000200084, CPNE7, CDK10, LINC02166, SPATA2L, VPS9D1, ZNF276, FANCA, TCF25, DEF8, DBNDD1, DRC4, DOC2B, VPS53, LOC101927727, ENSG00000263017,
ABR, AC144836.1, YWHAE, CRK, MYO1C, PITPNA, SLC43A2, MIR22, AC099684.3, DPH1, OVCA2, AC090617.10, MIR132, SGSM2, AC006435.1, ENSG00000280280, RAP1GAP2, CAMKK1, SPNS3, ENSG00000261863, PLD2, RN7SL784P, PFN1, SPAG7, AC004771.4,
NUP88, RPAIN, C1QBP, DERL2, MIS12, NLRP1, BTF3P14, ENSG00000267047, ENSG00000267532, SLC16A13, MIR324, ELP5, CTDNEP1, CLDN7, NEURL4, ENSG00000224647, KCTD11, TMEM102, EIF4A1, ENSG00000264772, SNORA48, DNAH2, KDM6B, CYB5D1, NAA38,
ENSG00000280046, CHD3, PER1, ENSG00000279152, ENSG00000271002, RANGRF, SLC25A35, ENSG00000289984, RPL26, ENSG00000263809, ENSG00000288750, NDEL1, CCDC42, NTN1, LOC101928266, STX8, USP43, AC118755.2, GAS7, AC005291.2, AC015908.3, ZNF18, ENSG00000289910, ARHGAP44, ARHGAP44-AS1,
ELAC2, PMP22, RN7SL792P, CDRT4, ZNF286A, ENSG00000255104, TTC19, ZSWIM7, PIGL, MIR1288, CENPV, AC093484.2, ENSG00000226478, USP32P1, ENSG00000290698, FLCN, ENSG00000264187, RASD1, ENSG00000274836, TOM1L2, DRC3, FLII, PRPSAP2, ENSG00000289213, SLC47A1,
TMEM11, TMEM11-DT, NATD1, ENSG00000289453, AC068418.1, SYPL1P2, KSR1, PYY2, POLDIP2, VMA12, ENSG00000258924, VTN, H3P41, PIGS, SUPT6H, SDF2, ERAL1, ENSG00000264066, MIR451B, MIR144, MIR4732, MIR451A, FLOT2, AC024267.6, ABHD15,
ANKRD13B, ENSG00000263370, RNU6-920P, AC023389.1, EFCAB5, AC005562.1, ENSG00000248121, ENSG00000290395, NF1, EVI2B, LRRC37B, ENSG00000264300, ENSG00000266282, RHBDL3, C17orf75, ZNF207, MIR632, MYO1D, MYO1D-DT, ASIC2, CCT6B, ZNF830, AC004223.2, SLFN5, AC022916.1,
ENSG00000289211, AC022706.1, ENSG00000267321, LOC101927369, LOC105371749, MRM1, AC243773.2, ACACA, TADA2A, DUSP14, ENSG00000289110, NPEPPSP1, EPOP, MLLT6, RNA5SP440, CISD3, LOC100287808, PCGF2, PSMB3, ARL5C, CACNB1, FBXL20, AC005288.1, PPP1R1B, PGAP3,
GRB7, MIR6884, WIPF2, TNS4, CCR7, SMARCE1, AC073508.3, KRT10-AS1, KRTAP3-2, KRTAP2-4, KRTAP2-5P, KRTAP4-16, KRTAP4-9, KRT36, ENSG00000278954, RNA5SP442, HAP1, JUP, ACLY, KAT2A, ENSG00000267658, STAT5B, CAVIN1, NAGLU, ENSG00000266929,
CNTNAP1, CCR10, CNTD1, COA3, AARSD1, PTGES3L-AARSD1, RUNDC1, PTGES3L, TMEM106A, ENSG00000279602, LINC00910, ENSG00000288909, LINC02594, CD300LG, FAM215A, HDAC5, HROB, MIR6782, LOC124904009, KIF18B, ENSG00000267334, ENSG00000289024, HEXIM2-AS2, ENSG00000267446, ARHGAP27,
CRHR1, KANSL1, KANSL1-AS1, ENSG00000261575, AC068234.3, ENSG00000228782, ENSG00000291120, TBX21, LRRC46, MRPL10, AC018521.4, HOXB1, HOXB-AS3, HOXB6, ENSG00000244649, LINC03057, HOXB13, AC091179.1, ATP5MC1, UBE2Z, ENSG00000248278, AC091133.1, LOC124904116, SPOP, ACSF2,
MYCBPAP, AC021491.1, EPN3, ANKRD40, LUC7L3, AC005920.1, AC005920.3, NME1-NME2, NME1, NME2, MBTD1, UTP18, ENSG00000279743, COX11, STXBP4, LOC101927557, AC015813.4, DYNLL2, DYNLL2-DT, OR4D2, MKS1, LPO, LOC105371841, MTMR4, ENSG00000289147,
LOC124904154, PPM1E, MIR301A, ENSG00000278863, DHX40, CLTC, VMP1, PTRH2, TUBD1, RPS6KB1, HEATR6, ENSG00000267416, BCAS3, LINC02875, BRIP1, TLK2, MRC2, LOC107985020, MARCHF10, ENSG00000265262, AC005828.3, ACE, KCNH6, DCAF7, ENSG00000288894,
STRADA, ENSG00000125695, PSMC5, FTSJ3, SCN4A, ICAM2, ERN1, SNORD104, SNHG25, SNORA50C, ENSG00000281311, TEX2, MILR1, POLG2, PRKCA, ENSG00000264093, PSMD12, PITPNC1, NOL11, RPL17P41, AMZ2, AC005332.1, ARSG, WIPI1, ABCA10,
MAP2K6, ENSG00000267653, SOX9, SOX9-AS1, SLC39A11, VCF1, MTNAP1, CPSF4L, CDC42EP4, GPR142, CD300LB, LOC107985074, RAB37, ENSG00000266036, FDXR, USH1G, OTOP2, MRPL58, ARMC7, NUP85, MRPS7, GGA3, MIF4GD-DT, TMEM94, LLGL2,
MYO15B, GALK1, H3-3B, WBP2, TRIM47, EVPL, RNF157, AANAT, UBE2O, RHBDF2, PRCD, SNHG16, AC015802.4, SNORD1C, AC015802.1, LOC122455342, ST6GALNAC2, MFSD11, MIR636, LINC00868, SEPTIN9-DT, LOC400622, LINC01987, TMC6, ENSG00000267737,
PGS1, LOC124900399, RBFOX3, CBX2, CBX4, AC116025.2, RNF213, AC120024.1, CHMP6, ENSG00000280351, BAIAP2, BAIAP2-DT, CEP131, TEPSIN, NDUFAF8, SLC38A10, ENSG00000289913, BAHCC1, MIR4740, ENSG00000278200, ENSG00000289140, TSPAN10, MCRIP1, P4HB, AC145207.2,
SIRT7, MAFG, MILIP, PYCR1, AC145207.7, FASN, AC129510.1, AC132872.2, SECTM1, HEXD, OGFOD3, MIR4525, RAB40B, ENSG00000289945, USP14, THOC1, ENSG00000263884, CLUL1, ENSG00000176912, ENOSF1, ENSG00000266575, EMILIN2, ENSG00000289061, MYL12B, MYL12-AS1,
RPL21P127, AP002478.2, LINC00667, ENSG00000264575, AP001496.2, ZBTB14, EPB41L3, TMEM200C, LOC121725015, AP001021.3, ARHGAP28, ENSG00000266441, ENSG00000266149, GACAT2, RPS4XP19, TWSG1, TWSG1-DT, AP001033.3, RALBP1, AP005432.2, RAB31, MPPE1, AP001269.4, IMPA2, ANKRD62,
LOC100533852, TUBB6, PRELID3A, SPIRE1, CEP76, SEH1L, AP002505.1, C18orf15, MIR4526, ENSG00000279962, RNU6-316P, ESCO1, ABHD3, RBBP8, AC090912.1, MIR4741, AC011731.1, RPL23AP77, LINC02958, TTC39C-AS1, PPIAP57, ZNF521, TAF4B, AQP4-AS1, AC006249.1,
LOC105372045, DSC3, TTR, DSG2-AS1, B4GALT6, RN7SKP44, DTNA, ZNF397, GALNT1, RMP24, ENSG00000278986, MOCOS, COSMOC, AC023043.4, TPGS2, KIAA1328, ENSG00000280365, EPG5, ATP5F1A, HAUS1, PIAS2, KATNAL2, HDHD2, IER3IP1, ENSG00000267228,
SKA1, MAPK4, ME2, ENSG00000265402, MBD2, POLI, ENSG00000277324, C18orf54, STARD6, AC007673.1, AC027097.2, ATP8B1, AC105105.3, ALPK2, LINC03110, ZNF532, RELCH, PIGN, ZCCHC2, AC064801.1, PHLPP1, VPS4B, RTTN, LOC105372180, ENSG00000266304,
LINC01910, ENSG00000288828, CBLN2, AC009704.3, AC103808.2, LOC105372209, AC103808.3, ZNF516-AS1, ENSG00000266256, NFATC1, AC068473.5, AC021594.2, PARD6G-AS1, C2CD4C, FGF22, FSTL3, PALM, PTBP1, PRTN3, GRIN3B, AC004528.1, TMEM259, RNU6-2, CNN2, ENSG00000279753,
GPX4, SBNO2, GAMT, REEP6, PCSK4, MBD3, UQCR11, ENSG00000267059, ATP8B3, KLF16, AC012615.1, AC012615.5, ADAT3, SCAMP4, CSNK1G2, MKNK2, IZUMO4, MOB3A, AP3D1, DOT1L, SPPL2B, LSM7, GADD45B, THOP1, ZNF57,
TLE2, LOC105372244, NFIC, ENSG00000252408, TEKTIP1, MFSD12, AC005786.2, HMG20B, APBA3, MRPL54, DAPK3, ZBTB7A, EBI3, YJU2, ENSG00000280247, FSD1, CHAF1A, PLIN5, MIR7-3HG, MIR7-3, FEM1A, AC005523.1, UHRF1, KDM4B, TINCR,
RPL36, CATSPERD, LONP1, ENSG00000289543, FUT3, ALKBH7, KHSRP, TNFSF9, CD70, SH2D3A, ENSG00000267952, ZNF358, PNPLA6, ENSG00000268614, TRAPPC5, FCER2, MAP2K7, AC010336.1, CTXN1, ENSG00000269139, TIMM44, AC010336.8, ELAVL1, ENSG00000289255, KANK3,
MARCHF2, ACTL9, ZNF317, ZNF426, ZNF426-DT, ZNF561, ZNF561-AS1, ENSG00000196605, ENSG00000266950, PIN1, PIN1-DT, OLFM2, SHFL, AC011511.3, ICAM5, ENSG00000167807, FDX2, TYK2, KEAP1, ATG4D, KRI1, ILF3, ILF3-DT, DNM2, MIR638,
KANK2, RAB3D, TMEM205, CCDC159, EPOR, PRKCSH, ODAD3, ELOF1, ZNF627, ZNF833P, ZNF44, AC018761.4, FBXW9, HOOK2, RTBDN-AS1, DNASE2, AC020934.2, ENSG00000267417, AC011446.3, YJU2B, ZSWIM4, ENSG00000267582, MIR27A, MIR23A, MIR24-2,
ENSG00000267519, DCAF15, IL27RA, AC022098.2, ASF1B, ADGRL1-AS1, ENSG00000267147, ADGRE5, AC008569.1, PTGER1, TECR, MIR639, NDUFB7, ADGRE2, HACL2, NOTCH3, EPHX3, AKAP8L, WIZ, MIR1470, CYP4F3, ENSG00000291059, CYP4F36P, CYP4F11, HSH2D,
FAM32A, KLF2-DT, ENSG00000290070, C19orf44, CALR3, TMEM38A, SMIM7, ENSG00000268790, USE1, NR2F6, ANKLE1, ABHD8, GTPBP3, BST2, BISPR, UNC13A, B3GNT3, KCNN1, IL12RB1, MAST3, RAB3A, AC005759.1, PDE4C, JUND, LSM4,
PGPEP1, SSBP4, ISYNA1, AC010335.1, FKBP8, UBA52, CRLF1, TMEM59L, HOMER3, ENSG00000269019, SUGP2, ARMC6, SLC25A42, ENSG00000288837, ENSG00000213999, LPAR2, ZNF14, ZNF431, ZNF724, ZNF726, ERVE-5, LINC01782, PDCD5, CEP89, FAAP24,
GPATCH1, AC008738.1, ENSG00000289378, CEBPA, CEBPA-DT, ZNF302, SCGB2B2, ENSG00000279329, ZNF30, ENSG00000270876, ZNF792, GRAMD1A, ENSG00000269303, LOC124904701, AC002128.2, FFAR2, TMEM147, TMEM147-AS1, RBM42, COX6B1, ZBTB32, U2AF1L4, ENSG00000188223, PSENEN, ENSG00000267120,
HSPB6, APLP1, HCST, NFKBID, CLIP3, CAPNS1, ZNF566, ZNF566-AS1, ZNF529, ZNF529-AS1, ZNF875, ZNF527, ZFP30, SPINT2, C19orf33, CATSPERG, RYR1, MAP4K1-AS1, AC104534.1, SARS2, MRPS12, PAK4, ENSG00000288919, EID2, DYRK1B,
ZNF546, ZNF780A, AC005614.1, ENSG00000269749, PRX, SERTAD3, BLVRB, SPTBN4, LTBP4, CCDC97, LOC105372401, TGFB1, ZNF574, ENSG00000289115, POU2F2, ENSG00000254887, MIR4323, PAFAH1B3, PRR19, MEGF8, RNU4-60P, SMG9, ZNF283, ZNF221, ZNF284,
ZNF235, MIR4531, CEACAM16-AS1, BCL3, BCAM, RELB, ZNF296, TRAPPC6A, KLC3, EML2, GIPR, DMPK, NANOS2, LOC93429, DACT3, SLC1A5, AC008622.2, AP2S1, TMEM160, LOC124904731, SLC8A2, BICRA, BICRA-AS2, ENSG00000278999, NOP53,
TPRX2, PLA2G4C, CARD8, CARD8-AS1, KDELR1, SACK1E, AC022154.1, DBP, CA11, RASIP1, HSD17B14, AC026803.1, GYS1, RUVBL2, SAXO3, NTF4, ENSG00000283663, SNRNP70, TEAD2, DKKL1, RPL13A, RCN3, PRR12, BCL2L12, IRF3,
AP2A1, ENSG00000269352, AKT1S1, VRK3, ZNF473, ENSG00000287001, NR1H2, MYBPC2, LRRC4B, SYT3, C19orf81, KLKP1, KLK8, LOC100133225, LINC01872, ENSG00000268595, VSIG10L, ETFB, ENSG00000269181, SPACA6, FPR1, ENSG00000283236, ZNF613, ZNF350, ZNF766,
ZNF880, ZNF701, AC022150.2, ZNF611, ZNF331, ENSG00000269842, MIR935, CACNG6, NDUFA3, OSCAR, PRPF31, TFPT, TSEN34, RPS9, AC245052.1, ENSG00000224579, NLRP2, NLRP7, GP6, RDH13, EPS8L1, PPP6R1, COX6B2, IL11, RPL28,
ENSG00000279063, NAT14, ZNF580, CCDC106, AC008735.1, ZSCAN5A, ZSCAN5A-AS1, ZNF264, ZNF460, ZNF460-AS1, ZNF543, ZNF304, AC005261.2, ZNF772, ENSG00000268163, ENSG00000268266, ZNF773, TPRG1LP1, ZNF586, ZNF274, ZNF8-ERVK3-1, ZNF8-DT, ZNF8, ZNF497, ENSG00000268230,
ENSG00000269054, ZNF837, LINC02560, ZNF584, ENSG00000232098, ZBTB45, MZF1, RPL23AP79, AC093390.2, ENSG00000290112, ENSG00000288786, RNASEH1, RNASEH1-DT, ENSG00000286905, AC093904.1, ITGB1BP1, CPSF3, ADAM17, ENSG00000271855, AC104794.4, CYS1, RRM2, E2F6, ENSG00000239899, LOC100506405,
AC009486.2, AC130710.1, VSNL1, SMC6, GEN1, MATN3, LAPTM4A, ENSG00000223734, SDC1, RHOB, ENSG00000290108, ATAD2B, SF3B6, NCOA1, ADCY3, DNMT3A, RAB10, HADHA, HADHB, SELENOI, ADGRF3, CIMIP2C, AGBL5, AGBL5-AS1, OST4,
KRTCAP3, SUPT7L, SLC4A1AP, ENSG00000227938, RNA5SP89, LOC100505774, PPP1CB, CLIP4, LCLAT1, GALNT14, CAPN14, ENSG00000270422, YIPF4, TTC27, LOC100271832, ENSG00000187999, VIT, EIF2AK2, NDUFAF7, CEBPZ, PRKD3-DT, QPCT, ENSG00000285925, GALM, ARHGEF33,
LOC375196, ENSG00000227028, PKDCC, EML4-AS1, KCNG3, AC010883.3, ZFP36L2, ENSG00000285542, SLC3A1, ENSG00000274520, ENSG00000276229, ENSG00000277809, RHOQ, ATP6V1E2, SOCS5, ENSG00000239332, AC073283.2, SPTBN1, EML6, ENSG00000227799, MTIF2, EFEMP1, ENSG00000233723, BCL11A, PAPOLG,
FAM161A, ENSG00000289247, COMMD1, TMEM17, EHBP1, AC092567.1, VPS54, ENSG00000288932, AFTPH, ENSG00000260101, MIR4434, LINC02579, ENSG00000226756, SLC1A4, CEP68, LINC02245, AC012370.1, RN7SL635P, LINC01873, ENSG00000226819, ETAA1, LINC01829, PNO1, DNAAF10, ARHGAP25,
SMANTIS, ASPRV1, LINC01816, PCYOX1, TIMCC, AC022201.2, LINC01143, NAGK, AC007881.3, PAIP2B, ENSG00000289615, SFXN5, PRADC1, CCT7, FBXO41, DUSP11, DGUOK, DGUOK-AS1, AC073263.1, BOLA3, BOLA3-DT, MOB1A, DCTN1, ENSG00000234521, MOGS,
AC005041.5, LBX2, LBX2-AS1, AC005041.3, AUP1, HTRA2, LOXL3, M1AP, SEMA4F, GCFC2, AC005034.6, LRRTM4, ENSG00000186854, ENSG00000290085, TCF7L1, TGOLN2, ENSG00000290110, AC062037.3, RNF181, ENSG00000288858, USP39, C2orf68, RNU1-38P, ENSG00000229498, RNF103,
CD8A, FABP1, FOXI3, RPIA, ENSG00000290104, FAHD2A, DUSP2, AC012307.1, STARD7, ENSG00000204685, AC021188.1, ITPRIPL1, NCAPH, SEMA4C, COX5B, ACTR1B, LOC124900516, INPP4A, ENSG00000231822, REV1, AFF3, PDCL3, LINC01849, NPAS2, TBC1D8,
TBC1D8-AS1, CNOT11, CREG2, RFX8, IL1R1, ENSG00000205716, IL18R1, ENSG00000277527, ENSG00000256637, AC068057.1, ENSG00000233639, AC018730.1, ENSG00000289498, MRPS9-AS1, CCDC138, SEPTIN10, SOWAHC, MALL, NPHP1, BUB1, LOC105373554, AC114776.1, AC017002.6, AC092645.2, ENSG00000237753,
SLC20A1, IL38, PAX8, CCDC93, ENSG00000279227, PTPN4, LOC124907880, NIFK, TSN, ENSG00000286481, MAP3K2, AC010976.1, SFT2D3, SAP130, ENSG00000289374, VMA22, IMP4, FAM168B, MED15P3, NCKAP5-AS2, ENSG00000232474, R3HDM1, ZRANB3, MIR128-1, ENSG00000279024,
SPOPL, ENSG00000228043, LINC01853, QTMAN, ENSG00000276706, ACVR2A, AC105402.4, LYPD6B, TNFAIP6, LOC105373696, LINC01876, NR4A2, GPD2, GALNT5, UPP2, CCDC148-AS1, LINC01806, ENSG00000230918, AC008063.2, AC019197.1, GALNT3, TTC21B, XIRP2, STK39, CERS6,
NOSTRIN, ENSG00000213160, ENSG00000227176, AC007405.2, CYBRD1, HAT1, METAP1D, ITGA6, AC078883.2, RAPGEF4-AS1, LOC100289479, LINC01960, ENSG00000227180, CHRNA1, HOXD3, HOXD1, HAGLR, MIR7704, ENSG00000279160, HNRNPA3, AC079305.3, MIR4444-1, IFT70A, PRKRA, PJVK,
SESTD1, ENSG00000236153, ENSG00000234663, NEUROD1, CERKL, ITGAV, TFPI, ENSG00000235616, RNA5SP114, COL3A1, COL5A2, ASNSD1, ASDURF, ENSG00000286165, ORMDL1, MSTN, INPP1, ENSG00000290089, AC006460.1, STAT4, ENSG00000230611, ENSG00000288900, AC104823.1, RNU6-169P, SLC39A10,
DNAH7, CCDC150, C2orf66, HSPE1, HSPE1-MOB4, MARS2, AOX1, NIF3L1, PPIL3, CFLAR-AS1, CDK15, SUMO1, NOP58, ENSG00000289490, ENSG00000227454, MTND3P17, MTCO3P17, MTND4LP17, ENSG00000240761, CYP20A1, ENSG00000289294, NDUFS1, EEF1B2, AC008269.1, ENSG00000237892,
AC007879.3, ENSG00000229647, METTL21A, CCNYL1, PLEKHM3, PIKFYVE, H3P9, CPS1, LOC100420775, BARD1, FN1, ENSG00000230695, LOC107985984, SMARCAL1, RPL37A, RPL37A-DT, TNP1, TNS1, CATIP-AS1, ENSG00000288819, RNF25, STK36, AC009974.2, CDK5R2, LINC01494,
IHH, CNPPD1, RETREG2, ANKZF1, ATG9A, TUBA4B, SPEG, STK11IP, ENSG00000231802, RPL23P4, ENSG00000233868, AP1S3, MIR4439, AC010735.1, AGFG1, MIR5703, SCYGR2, SLC19A4P, SLC19A3, CCL20, SPHKAP, ENSG00000203387, ENSG00000289157, LINC01907, HTR2B,
ENSG00000237039, NUCLEOLIN, NMUR1, MIR1244-1, NPPC, DIS3L2, ENSG00000204121, AC068134.2, RN7SL359P, GIGYF2, USP40, HJURP, LOC101927896, SH3BP4, AGAP1, AGAP1-IT1, GBX2-AS1, AC093915.1, ACKR3, COPS8, COPS8-DT, ILKAP, PER2, ENSG00000283635, ASB1,
COPS9, CAPN10, CAPN10-DT, AC005104.1, FARP2, BOK, LOC105373974, RNA5SP122, DTYMK, ENSG00000233806, NRSN2, TRIB3, TBC1D20, CSNK2A1, TMEM74B, RAD21L1, ENSG00000226644, ENSG00000286022, AL121899.4, SNRPB, IDH3B, ENSG00000228293, CPXM1, ENSG00000241690, C20orf141,
LZTS3, ENSG00000289183, SLC4A11, AL109976.1, DNAAF9, ADISSP, AP5S1, MAVS, RNF24, LINC01433, PRNT, AL133396.2, ENSG00000252096, AL121890.5, ENSG00000233578, TRMT6, MCM8, ENSG00000286235, MCM8-AS1, LRRN4, ENSG00000224961, AL158042.1, SEL1L2, MACROD2, KIF16B,
AL049794.2, ENSG00000202260, ENSG00000243810, INSM1, LINC00237, LOC105372558, RN7SKP140, ENSG00000233492, LOC284788, FOXA2, LINC00656, ENSG00000279164, NXT1, GZF1, CST3, APMAP, AL035661.2, ACSS1, PYGB, GINS1, LINC00028, MCTS2, BCL2L1, TPX2, ENSG00000289492,
TTLL9, PDRG1, ENSG00000226239, KIF3B, ENSG00000287850, AL121583.1, ASXL1, NOL4L, NOL4L-AS1, COMMD7, ENSG00000285382, CBFA2T2, PXMP4, RALY, RALY-AS1, EIF2S2, XPOTP1, AHCY, DYNLRB1, MAP1LC3A, PIGU, ACSS2, MYH7B, GSS, AL356652.1,
MMP24OS, ENSG00000235214, EIF6, UQCC1, GDF5, CEP250, MIR1289-1, ENSG00000224497, CPNE1, RBM12, LOC124904972, AL035420.2, DLGAP4, MYL9, RAB5IF, MTCL2, RBL1, AL136172.1, MROH8, RPN2, AL034422.1, SRC, AL109614.1, VSTM2L, KIAA1755,
ENSG00000285144, LOC149684, RN7SL615P, CHD6, LOC124900461, OSER1, OSER1-DT, HNF4A-AS1, ENSG00000168746, PKIG, AL118522.1, TOMM34, STK4-DT, ENSG00000283142, LOC101929863, ENSG00000243995, LOC105372630, SDC4, SYS1, SYS1-DBNDD2, WFDC2, RNU6ATAC38P, UBE2C, ACOT8, ZSWIM3,
PCIF1, ZNF335, SLC12A5, SLC12A5-AS1, NCOA5, SLC2A10, EYA2-AS1, ZMYND8, SULF2, AL035106.1, PREX1, SNAP23P1, CSE1L, CSE1L-DT, KCNB1, CEBPB, CEBPB-AS1, LINC01270, PTPN1, AL133230.1, PARD6B, ADNP, ADNP-AS1, KCNG1, AL391097.3,
ZNF217, ENSG00000235415, ENSG00000235166, AL109806.2, RBM38, ENSG00000124097, PMEPA1, NKILA, ENSG00000215440, MIR298, AL132655.2, MIR296, GNAS, ENSG00000225806, CTSZ, SYCP2, PPP1R3D, CDH26, TAF4, MIR3195, LSM14B, ENSG00000289236, SS18L1, MTG2, ENSG00000289537,
ENSG00000130703, ADRM1, LAMA5, ENSG00000275437, AL499627.1, ENSG00000277496, ENSG00000272259, KCNQ2, EEF1A2, TNFRSF6B, AL121845.4, DNAJC5, OPRL1, RGS19, MYT1, IL9RP5, ENSG00000286155, RBMX2P1, ENSG00000288555, RN7SL163P, AP000432.1, CHODL, AP000431.2, ENSG00000230198, ENSG00000271486,
D21S2088E, AP000477.1, GABPA, AP001439.1, APP-DT, LINC00161, RWDD2B, USP16, AF129075.2, MAP3K7CL, ENSG00000236056, ENSG00000156273, GRIK1-AS3, KRTAP22-2, KRTAP21-3, SOD1, ENSG00000234509, ENSG00000234107, EVA1C, SYNJ1, PAXBP1-AS1, ENSG00000223799, IL10RB, IFNGR2, GART,
SON, DONSON, AP000317.1, LINC00160, RUNX1-AS1, ENSG00000159216, SETD4, ENSG00000236677, CBR3, CBR3-AS1, CLDN14-AS1, TTC3, PIGP, AP001432.1, ENSG00000289927, PSMG1, AF129408.1, HMGN1, GET1, GET1-SH3BGR, B3GALT5, AF064860.1, PCP4, MX2, MX1,
LINC00112, LINC00479, PRDM15, C2CD2, ZBTB21, ZNF295-AS1, UMODL1, TFF3, TFF1, RSPH1, RSPH1-DT, LINC01671, NDUFV3, ERVH48-1, PKNOX1, MIR6070, ENSG00000230061, LRRC3, LRRC3-DT, ENSG00000228709, ENSG00000289009, ITGB2, ADARB1, SSR4P1, COL18A1-AS2,
ENSG00000288885, LOC101928796, AP001476.3, LSS, MCM3AP-AS1, AP001469.3, C21orf58, PRMT2, ENSG00000289511, XKR3, BID, TUBA8, AC007326.2, ENSG00000260924, ENSG00000289481, SLC25A1, ENSG00000281548, TXNRD2, MIR4761, ARVCF, DGCR8, DGCR6L, AC007663.3, ZNF74, AC007731.3,
CRKL, THAP7, THAP7-AS1, BCRP2, SDF2L1, ENSG00000284630, PPIL2, MAPK1, PPM1F, ENSG00000224086, IGLV1-47, IGLV1-36, ZNF280A, AC244250.1, MMP11, SMARCB1, CABIN1, SPECC1L, ENSG00000215464, SPECC1L-ADORA2A, ENSG00000224334, ENSG00000224806, LHFPL7, Z99916.1, CRYBB2,
CRYBB2P1, AL008721.2, GRK3, GRK3-AS1, LINC02559, SRRD, TFIP11, TFIP11-DT, ENSG00000226912, ENSG00000224027, C22orf31, KREMEN1, RASL10A, AC002059.1, NF2, ZMAT5, UQCR10, AC004882.3, MTMR3, RPL36P17, ENSG00000289846, CASTOR1, MORC2, TUG1, INPP5J,
PATZ1, ENSG00000213888, SFI1, MIR7109, ENSG00000230866, SLC5A4-AS1, BPIFC, MCM5, Z95114.4, ENSG00000288778, MYH9-DT, AL022313.2, GGA1, ENSG00000100101, NOL12, TRIOBP, MICALL1, DMC1, JOSD1, CBX6, APOBEC3C, ENSG00000284554, LOC107985563, APOBEC3H, PDGFB,
LOC124905119, SNORD83B, SNORD83A, ATF4, RPS19BP1, MCHR1, ST13, XPNPEP3, MIR1281, ZC3H7B, TEF, TOB2, ENSG00000289841, CSDC2, LOC105373044, SHISA8, SMDT1, TCF20, LINC01315, ENSG00000226989, TTLL1, TSPO, SAMM50, ENSG00000228807, RPL6P28,
UPK3A, SIRAL2, ATXN10, LOC730668, ENSG00000235159, ENSG00000289044, MIRLET7A3, LINC02925, ENSG00000280312, EPIC1, ALG12, CRELD2, BX539320.1, MOV10L1, PANX2, AL022328.3, SELENOO, TRABD-AS1, MAPK12, CR559946.1, IL5RA, TRNT1, CRBN, BHLHE40, ARL8B,
EDEM1, AC026202.3, LOC105376944, RAD18, THUMPD3, AC026191.1, THUMPD3-AS1, CAMK1, RPUSD3, IL17RC, ENSG00000288550, PRRT3-AS1, AC022007.1, BRK1, IRAK2, GHRLOS, ENSG00000276678, ATG7, AC022001.2, AC022001.3, PPARG, ENSG00000238138, LINC00620, TPRXL, XPC,
LSM3, CCDC174, MRPS25, SH3BP5, ENSG00000249786, COLQ, RN7SL4P, DPH3, OXNAD1, THRB, ENSG00000228791, ENSG00000213872, NGLY1, SLC4A7, ENSG00000272282, AZI2, ZCWPW2, ENSG00000283563, RBMS3, RBMS3-AS3, RBMS3-AS2, LINC01985, TGFBR2, OSBPL10, ZNF860,
CMTM7, CCR4, PDCD6IP, PDCD6IP-DT, TRANK1, MLH1, EPM2AIP1, RPS16P4, VILL, DLEC1, SLC22A14, ACVR2B-AS1, AC099332.1, MOBP, EIF1B, ENTPD3-AS1, ZNF620, AC009743.1, RPL7AP83, VIPR1, ZBTB47, ENSG00000230084, SNRK, MIR138-1, ZDHHC3,
CDCP1, TMEM158, CRIPTO, SNORD13P3, ENSG00000280173, RPS27P30, MAP4, RPL17P16, CCDC51, TMA7, PFKFB4, ENSG00000228350, ARIH2, ARIH2OS, P4HTM, LOC124909376, WDR6, NDUFAF3, MIR425, MIR191, LAMB2, KLHDC8B, RHOA, TCTA, ENSG00000290318,
APEH, RNF123, MST1, AMIGO3, GMPPB, INKA1, ENSG00000207922, ENSG00000232352, IFRD2, RASSF1, ENSG00000235058, LOC101928965, AC096920.1, DCAF1, TEX264, LOC124906237, PCBP4, ENSG00000272762, RPL29, ALAS1, TWF2-DT, TWF2, SEMA3G, NISCH, NEK4,
SFMBT1, ENSG00000280417, TKT, ESRG, CCDC66, ENSG00000239831, DNAH12, ARF4, ENSG00000272146, ABHD6, RPP14, HTD2, AC093418.1, LOC124906379, FHIT, CEP15, ADAMTS9, SLC25A26, TMF1, LMOD3, FRMD4B, MITF, CCDC137P1, LINC00870, ENSG00000242960,
PDZRN3, ROBO2, VGLL3, CHMP2B, MIR4795, EPHA3, NSUN3, DHFR2, MTHFD2P1, GPR15, AC021660.4, ST3GAL6, AC091212.1, COL8A1, NIT2, TOMM70, LNP1, TMEM45A, ADGRG7, PCNP, NXPE3, ENSG00000241754, CBLB, ENSG00000288848, ENSG00000239455,
BBX, IFT57, RNU6-1236P, DPPA4, ENSG00000289358, NECTIN2P1, ZBED2, ENSG00000240766, MIR567, CCDC80, CD200R1L, USF3, TIGIT, ENSG00000278072, LINC03051, ARHGAP31-AS1, TIMMDC1, ENSG00000272662, CD80, ADPRH, ENSG00000272967, POLQ, FAM162A, MIX23, ENSG00000242531
